GO term: secondary heart field specification
Species: Gallus gallus
Database: Gene Ontology annotations
Description: The process that results in the delineation of a specific region of the lateral mesoderm into the area which will form the majority of the mesodermal component of the right ventricle, arterial pole (outflow tract) and venous pole (inflow tract).
Identifier: GO:0003139
Synonyms: second heart field specification; SHF specification
Parent terms: is a heart field specification
Aspect: biological process
Evidence codes: IEA electronic annotation

Genes annotated directly: involved in, IEA (4):
ISL1 LRP2 BMP4 WNT11
